Organism: Drosophila melanogaster
Source: Gene Ontology annotations
Aspect: biological process
Evidence codes: IMP mutant phenotype

Genes annotated directly (2):
- Pink1 (PTEN-induced putative kinase 1): involved in, IMP PMID:22396657
- milt (milton): involved in, IMP PMID:16717129

Further genes annotated to more specific terms (13):
- DCTN1-p150 (Dynactin 1, p150 subunit)
- didum (dilute class unconventional myosin)
- Miro (Mitochondrial Rho)
- fh (frataxin)
- Khc (Kinesin heavy chain)
- Aplip1 (APPL-interacting protein 1)
- Arp1 (Actin-related protein 1)
- Arp10 (Actin-related protein 10)
- CG14043 (uncharacterized protein)
- Dhc64C (Dynein heavy chain 64C)
- jar (jaguar)
- CG8004 (uncharacterized protein)
- Marf (Mitochondrial assembly regulatory factor)

GO term: establishment of mitochondrion localization
The directed movement of the mitochondrion to a specific location.
Identifier: GO:0051654
Synonyms: establishment of mitochondria localization; establishment of mitochondrion localisation; mitochondria positioning; mitochondrial migration; mitochondrion positioning
Parent terms: is a mitochondrion localization; is a establishment of organelle localization
Child terms with annotated genes: establishment of mitochondrion localization, microtubule-mediated (15)
